Gene set: GPR135 IDG GPCR ARCHS4 coexpression
Species: Homo sapiens
Database: Enrichr library ARCHS4 IDG Coexp
Set type: genes whose expression correlates most with the named gene across public RNA-seq samples
Resource: http://amp.pharm.mssm.edu/archs4

Genes (299):
TBATA, NEFHP1, OLFM3, ACTRT2, SPATA31D1, ELOA2, PLCZ1, TMEM14DP, C22orf46P, CBY2, GOLGA6B, TPSG1, IGKV1D-17, CRISP2, FAM238B, TMPRSS4, SLFNL1, PRM2, LRRC74A, USP2, RAD21L1, SPATA18, TMCO5A, RP5-860F19.8, RP11-404K5.2,
GOLGA8G, KLHL10, CCSER2, PRSS58, GTF2IP12, GARIN3, C20orf173, ZNF644, ZDHHC1, EIF4BP8, SPATA31D5P, TRIM42, TBC1D3G, RGS22, SPPL2C, GOLGA6L22, RP11-266L9.3, PIANP, FSCB, AXDND1, RP11-613H2.1, PRM3, TPD52L3, GARIN6, DNAJB8,
GOLGA2P6, TEKT3, SPANXN2, RP11-686G8.1, BPIFA3, RP11-244K5.6, IQCE, RP11-486O13.5, TMCO5B, TMF1, NT5C1B, DNAJB7, TTLL10, LMNTD2, C2orf78, DCAF1, TBC1D3P1, KIF2B, FAM187B, GOLGA8O, CTNS, CCDC196, SPAM1, GIGYF2, H1-9P,
GAP43, RP11-249L12.1, STPG3, ACTL7A, U51561.1, GOLGA6L5P, PRNT, AC130709.1, CNTN3, SPATA3, PHF7, TSSK6, RGPD3, TSSK2, C16orf82, DNAAF3, RIT2, GOLGA6L7, LELP1, ANKRD30BP3, NPIPB4, RNF148, TMEM191C, SPATA31F2P, SPEM2,
TBC1D3, AC018638.1, RP11-91K8.4, MYH7B, MARCHF10, STK39, TNRC6C, ACKR5, TBC1D28, SPMIP4, TTLL6, HOMER2P1, RP11-24M17.5, RP13-254B10.1, TNP2, POLR1HASP, LOXHD1, CCDC185, SPACA4, RP11-527L4.9, CCDC187, CDK11A, RP11-384K6.6, ENAM, LRRIQ1,
VN1R32P, RP11-98J23.1, RNF8, ADAM6, AC004987.9, SPATA31F1, CCDC7, EFCAB13, AC132008.1, SPATA32, FAM153A, GOLGA6L2, UBE2U, TEX55, RTF1, FNDC8, AKAP1, CEP295, PRSS37, HOMER2P2, HNRNPLP2, CH507-42P11.2, TXNDC2, RP11-798K23.3, TEX44,
SPATA31E1, CIMAP1D, PRM1, RP11-483E23.2, PCGF7P, GTSF1L, SMCP, CCDC158, SPAG17, CPAP, USP25, SPEM1, TNP1, RP11-632K20.6, IQCF4P, CTA-246H3.8, AL121578.7, ZFP91-CNTF, TEX56P, TMEM191A, TPPP2, HLA-F, GARIN5B, FAM186A, PRR30,
SMKR1, TCP11, C11orf42, PCSK4, GARIN1B, ODF2, FHAD1, VWA3B, SH3GL3, RNF151, CXCL12, SPATA31A1, GOLGA8F, ZDHHC19, CCDC188, AL356053.1, CCDC63, FAM153B, ACSBG2, MEIOC, RP11-157D18.2, MROH5, GOLGA8T, ANKRD36, GS1-115G20.2,
SEPTIN4, EVX2, SPATC1, PGK2, RP11-402G3.5, SPATA31C2, FAM217A, GOLGA6L6, DNAJC4, CLK2P1, RP11-100G15.12, CALR3, CSAD, NSUN4, CD96, RP11-566K19.5, C21orf140, ANKRD53, TSKS, KIAA0586, CABS1, RP11-1379J22.7, GARIN4, LRRIQ4, RP11-124L9.2,
NUPR2, TBC1D3B, DUSP21, RP11-526D8.7, RP11-578F21.4, FBXL13, TTLL8, MTRNR2L11, RP11-360D2.1, UBQLNL, SOX30, CCDC54, RP11-114H24.2, CFAP144P1, ZMYND15, SPZ1, DRICH1, GARIN2, H1-7, TBC1D3F, PROCA1, C3orf22, GOLGA6L10, TEX38, MS4A14,
EIF4E2P2, HSPA14, SPATA12, EDAR, AKAP4, RP11-727F15.14, TRIM17, FUNDC2P2, LRTM3, CAPZA3, PURG, C16orf78, RP11-294C11.11, AC109829.1, BOD1L2, PPP1R2C, PSME1, RP11-457D20.2, UBQLN3, UBL4B, CST13P, SRRM5, GOLGA6L3P, RP11-147L13.7, TRMT5,
CLPB, RNF133, ARMCX7P, CCDC136, FBXO39, CABYR, ODF1, TSSK1B, C10orf62, ACTL7B, C20orf141, MLYCD, CTD-2008P7.6, SPATA31D4, ALMS1, GOLGA6C, RP11-403F21.4, GTF2IP20, SPATA31C1, OR2H1, RP11-160C18.2, HCN4, RP11-104H15.12, GOLGA6D
